Organism: Homo sapiens
Source: miEAA, MNDR precursor

microRNAs (12):
- hsa-mir-663a
- hsa-mir-664a
- hsa-mir-203a
- hsa-mir-451a
- hsa-mir-486-1
- hsa-mir-1972-1
- hsa-mir-371a
- hsa-mir-151a
- hsa-mir-509-1
- hsa-mir-124-2
- hsa-mir-124-3
- hsa-mir-1184-1

microRNA set: Diabetes Mellitus Type2
